Gene list: PMC6599263-13073 2019 654 MOESM2 ESM.xlsx-CAR1 Tsv-Gene Name NR1I3
Species: Homo sapiens
Database: Enrichr library Rummagene transcription factors
Study: PMC6599263
Set type: gene sets mined from supplementary tables of open-access papers
Resource: https://rummagene.com/

Genes (1022):
A1CF, AAK1, AANAT, ABCA13, ABCA2, ABCA8, ABCB6, ABCC2, ABCC9, ABL1, ACACA, ACOT11, ACP1, ACP7, ACTG1, ADAM10, ADAM2, ADAMTS17, ADAP2, ADARB2, ADAT1, ADCY7, ADGRG4, ADGRG6, ADPGK,
ADPRS, AFF3, AGBL2, AGRN, AHDC1, AHNAK2, AK7, AKAP11, AKAP13, ALDH1L2, ALDH3A1, ALG1, ALG10, ALG10B, ALG1L2, ALMS1, ALS2, ALX3, AMPD1, AMZ1, ANGPTL2, ANK1, ANK2, ANK3, ANKIB1,
ANKMY2, ANKRD11, ANKS1A, ANXA9, AP3B1, AP4B1, AP4E1, AP5B1, APOA4, APOB, APOBEC3B, APOBEC3D, APOBEC3F, APOBEC3G, APOBEC3H, APPL2, ARAP2, ARHGAP10, ARHGAP15, ARHGAP21, ARHGEF40, ARID2, ARID3B, ARL5B, ASXL1,
ASXL3, ATF5, ATF7IP2, ATN1, ATP13A1, ATP1A3, ATP5PB, ATP7B, ATP8B4, ATP9B, ATPAF1, ATRIP, ATXN7, AXDND1, B3GALT4, BAHCC1, BIRC2, BIRC6, BLNK, BMP6, BMP7, BMS1, BNIP5, BOC, BOD1L1,
BRCA2, BRD10, BRF1, BRI3, BTD, BTN1A1, C1S, C4A, C4B, C4B_2, C5, C9, CA14, CACNA1C, CACNA1G, CACNA1H, CADM2, CAND2, CAPN2, CARS1, CAST, CATSPER1, CCDC138, CCDC142, CCDC34,
CCDC97, CCL20, CCN1, CCP110, CCSER1, CD101, CD163, CD22, CD300LD, CD8A, CDAN1, CDK5RAP3, CDKL2, CDON, CEACAM3, CEACAM4, CECR2, CEL, CENPE, CENPF, CENPN, CEP152, CEP162, CEP350, CEP76,
CERS4, CFAP299, CFAP46, CFAP65, CFAP68, CFAP74, CFD, CFTR, CHD5, CHD7, CHD9, CHML, CHPT1, CHRNA9, CHRND, CHST12, CITED4, CLDN12, CLEC11A, CLEC16A, CLSPN, CNGA1, CNTN6, COA6, COG2,
COL14A1, COL15A1, COL17A1, COL1A2, COL22A1, COL23A1, COL24A1, COL4A2, COL6A2, COL6A3, COLQ, CORO2A, CORO7, COX16, COX18, CPLANE1, CR1, CR1L, CRB1, CREB3L4, CSGALNACT1, CSK, CSMD1, CSRNP3, CTBP2,
CTSB, CTSD, CTSK, CUTA, CUX1, CYB5B, CYP21A1P, CYP21A2, CYP2A13, CYP2A6, CYP2A7, DAAM2, DACH2, DAP3, DAW1, DBH, DCC, DDX25, DEGS1, DENND2A, DENND3, DEPDC1, DFFA, DGCR8, DGKD,
DHRS1, DHRS13, DIAPH3, DIPK2A, DISC1, DLEC1, DLG3, DMD, DMRT3, DMXL2, DNAAF10, DNAAF3, DNAH14, DNAH17, DNAH2, DNAH5, DNAH8, DNAH9, DNAJA4, DNPEP, DOCK10, DOCK2, DOCK8, DOT1L, DPT,
DRD3, DSP, DST, DTX2, DUS4L, E2F8, ECEL1, EDRF1, EFCAB6, EFCAB9, EFNB2, EGF, EGLN1, EIF2AK3, ELAVL3, ELN, ELOVL7, EMSY, ENDOU, ENG, EP400, EPB41L4B, EPC2, EPM2A, ERAP1,
ERCC2, ERICH2, ESPL1, ESPNL, ESR2, ESS2, ESX1, ETFB, EVA1C, EVPL, EXO1, EXOC3, EXOC6, EXOSC9, FAAP20, FAM124A, FAM149B1, FAM169A, FANCE, FAS, FASN, FAT3, FCAMR, FCGBP, FCGR2A,
FCGR2B, FCGR2C, FCGR3A, FCGR3B, FCN1, FCN2, FGFR1, FGFR3, FHIP1B, FHIP2A, FKBP15, FLT4, FMN2, FN3KRP, FNIP2, FOCAD, FOXO1, FPGT-TNNI3K, FPR2, FPR3, FRY, FRYL, FTCD, FUT1, FXN,
FYRD1, GABBR1, GBGT1, GBP1, GBP2, GBP3, GCM1, GIPC2, GLRB, GNA12, GNAI1, GNAS, GNL1, GNPTG, GOLGA1, GP6, GPALPP1, GPR132, GPR65, GPR75, GPR82, GPR84, GPRIN2, GRIA1, GRID2IP,
GRIN2A, GRK2, GRK5, GRTP1, GRXCR1, GSG1, GSTM1, GSTM5, GSX2, H1-2, HABP2, HAO1, HAO2, HAPLN3, HAS1, HCFC2, HLA-DOB, HLA-DQB1, HLA-DQB2, HLCS, HMGCS1, HNRNPC, HNRNPCL1, HNRNPCL2, HNRNPCL4,
HNRNPLL, HOMEZ, HOXA9, HPS3, HPS4, HRNR, HSD17B4, HSPA8, HTR3A, HTR3B, HTT, IFIH1, IFNA1, IFNA10, IFNA13, IFNA14, IFNA16, IFNA17, IFNA2, IFNA21, IFNA4, IFNA5, IFNA6, IFNA7, IFNA8,
IFT140, IFT43, IGHMBP2, IGSF8, IL22RA2, IL36B, IL4I1, INSM1, INTS5, IPO5, IQCN, IQGAP2, IREB2, IRS2, IRS4, IRX6, ITGAX, ITGB2, ITGB8, ITK, ITLN1, ITLN2, ITPR1, JCAD, JRK,
KANK3, KBTBD4, KCNG2, KCNK5, KCNN3, KCTD8, KIAA0586, KIAA1210, KIAA1217, KIF12, KIF26B, KIF5C, KIR2DL1, KIR2DL2, KIR2DL3, KIR2DL4, KIR2DL5A, KIR2DL5B, KIR2DP1, KIR2DS1, KIR2DS2, KIR2DS3, KIR2DS4, KIR2DS5, KIR3DL1,
KIR3DL2, KIR3DL3, KIR3DP1, KIR3DS1, KL, KLB, KLF6, KLHDC10, KLHDC7A, KLHL26, KLK11, KLRC4-KLRK1, KLRK1, KMT2B, KPRP, KPTN, KRTAP1-1, KRTAP1-3, KRTAP1-4, KRTAP1-5, KRTAP10-1, KRTAP10-10, KRTAP10-11, KRTAP10-12, KRTAP10-2,
KRTAP10-3, KRTAP10-4, KRTAP10-5, KRTAP10-6, KRTAP10-8, KRTAP10-9, L3MBTL1, LAMA2, LAMC3, LAMP1, LAPTM4B, LAT2, LEFTY2, LEMD3, LGI2, LIG3, LINGO4, LMAN1L, LMO4, LONRF2, LOXHD1, LPCAT1, LPCAT3, LRCOL1, LRP2,
LRP4, LRPAP1, LRRC27, LRRC7, LRRC8C, LRTM3, LTN1, LVRN, LYAR, LYPD2, M6PR, MAP1A, MAP2, MAP2K3, MAP3K11, MAP3K14, MAP3K4, MAP3K7CL, MAP4K4, MAP6, MAP6D1, MAPT, MAT1A, MCM7, MDN1,
ME2, MED25, MEF2A, MEGF6, MEI1, MEIS3, MEIS3P1, MEIS3P2, MESP2, MFRP, MIB2, MINAR1, MKNK1, MMEL1, MMP9, MNDA, MOB3B, MORC1, MOS, MOV10, MPZL2, MROH5, MRPL49, MRPL54, MSL1,
MSN, MTUS1, MUC1, MUC16, MUC17, MUC3A, MUC3B, MUC5B, MYH10, MYH13, MYH6, MYLK2, MYO7A, MYO7B, MYOM2, NAA20, NAALAD2, NACC2, NADK, NAGS, NALF1, NASP, NAV3, NBAS, NBEAL1,
NCAM2, NCAPD3, NCAPH2, NCOA3, NCOA4, NDOR1, NEB, NELFA, NFATC2, NFATC4, NFKB2, NGFR, NIBAN1, NISCH, NMNAT3, NOC2L, NOL3, NOP56, NOTCH1, NOTCH4, NPC1L1, NPHS1, NPR1, NR1I2, NRBP1,
NRIP1, NRXN2, NT5C1B, NT5C1B-RDH14, NUP133, NUTM2A, NUTM2B, NUTM2D, NUTM2E, NUTM2F, NUTM2G, NVL, NWD1, OASL, OBSCN, OPTC, OPTN, OR10A4, OR1E1, OR1E3, OR1J1, OR2M2, OR2M3, OR2M5, OR2M7,
OR4C45, OR51B4, OR52D1, OR52J3, OR5D18, OR5I1, OR5T2, OR6A2, OR6C70, OR6K2, ORC1, ORC5, OTOA, OTOF, OTOG, OTOGL, PABPC1, PABPC3, PADI1, PAF1, PAPPA2, PARG, PARM1, PAX7, PC,
PCDH15, PCDH18, PCDHB3, PCSK1, PCSK2, PDCD11, PDE4A, PDE4DIP, PDE6A, PDGFA, PDLIM4, PDYN, PDZD8, PER1, PERM1, PEX14, PGM1, PHACTR2, PHB2, PHKG2, PHLDB3, PIGG, PIGZ, PIK3CG, PITPNM1,
PKD1, PLD5, PLEC, PLEKHA4, PLEKHG2, PLEKHH2, PLPP7, PLXNA3, PMAIP1, PMM2, PMPCA, PNMA8B, PNPT1, PODXL, POLN, POLR1A, POM121, POM121B, POM121C, POT1, POU4F2, POU5F2, PPIL2, PPP1CA, PPP1R16A,
PPP1R26, PPP1R3G, PRB1, PRB2, PRB3, PRB4, PRF1, PRG4, PRH1, PRH2, PRICKLE4, PRKAA2, PRKAR2A, PRKCZ, PRKG1, PRMT2, PROC, PRPF8, PRPS1L1, PRRC2B, PRSS1, PRSS2, PRSS3, PRSS3P2, PTF1A,
PTPN13, PTPRD, PYGB, PYHIN1, RAB25, RAD50, RANBP2, RAP2B, RAPGEF3, RAPSN, RARB, RASIP1, RBM19, RBM20, RBM26, RBM47, RELT, RETREG3, RHBDF1, RIF1, RIPOR1, RIPOR3, RNF150, RNF169, RNF183,
RNF214, RNF26, RNF43, RNF7, ROBO2, ROR2, ROS1, RPTOR, RSPH14, RTEL1, RTKN, RTN1, RTN4, RUFY3, RWDD2B, RYR1, S100A16, S1PR3, SAXO1, SCAF11, SCAMP2, SCAMP4, SCD, SCN3A, SCN7A,
SCNN1A, SDC4, SDK2, SEC31B, SEL1L3, SEMA3A, SENP1, SENP5, SERPINB13, SERPIND1, SETBP1, SETD1A, SETDB1, SF1, SFRP1, SH2D4B, SH3GLB2, SHPRH, SIDT1, SIDT2, SIGLEC10, SIGLEC11, SIGLEC16, SIN3B, SIPA1L1,
SIPA1L2, SIPA1L3, SIRAL2, SKIC2, SKIC3, SLAMF7, SLC12A7, SLC17A6, SLC1A1, SLC22A2, SLC25A41, SLC25A46, SLC27A5, SLC27A6, SLC29A4, SLC35B2, SLC3A1, SLC47A1, SLC47A2, SLC4A4, SLC5A12, SLC5A6, SLC5A8, SLC6A19, SLC6A20,
SLC7A2, SLC9A2, SLCO2B1, SLCO5A1, SLIT2, SMCHD1, SMPD4, SOWAHC, SP110, SPAG1, SPARCL1, SPATA31A1, SPATA31A3, SPATA31A5, SPATA31A6, SPATA31A7, SPATA31C1, SPATA31C2, SPATA31D1, SPATA31E1, SPATA6L, SPEG, SPINK5, SPIRE2, SPNS3,
SPP2, SREBF2, SRMS, SRPK2, SRRM2, SSC5D, SSTR4, ST18, ST8SIA1, STARD13, STARD3, STAT1, STK11, STK25, STK32B, STK32C, STK4, SULF2, SUN1, SUOX, SVEP1, SYDE2, SYN3, SYNDIG1L, SYNGAP1,
SYNPO, TACC2, TAF15, TAFA3, TANC1, TARBP1, TAS2R4, TBC1D15, TBC1D23, TBC1D31, TBCD, TBX20, TC2N, TDRP, TEDC1, TENM4, TEP1, TET3, TEX26, TEX261, TEX47, TFDP1, TFDP3, TGM1, TGOLN2,
THBS1, THBS4, THNSL2, THOC3, THSD7A, TIGAR, TIMM23, TIMM23B, TLR1, TLR6, TLX3, TMC6, TMEM131, TMEM132C, TMEM154, TMEM168, TMEM255B, TMPRSS13, TMPRSS5, TMTC1, TMTC3, TNK1, TNNI3K, TNRC18, TNXA,
TNXB, TOGARAM2, TOP2B, TP53, TRAF5, TRAPPC12, TRAPPC8, TRDN, TREH, TRIM17, TRIM35, TRIM56, TRIM67, TRMT44, TRPM5, TRPS1, TRRAP, TRUB2, TSGA10, TSHZ3, TTC27, TTN, TUBA3C, TUBA3D, TUBGCP6,
TULP3, UBE2O, UBE3C, UBR4, UBR5, UBXN1, ULK2, UMODL1, URB1, URI1, USH1C, USP10, USP28, USP38, USP5, UTP20, UVRAG, VDR, VPS13A, VPS13B, VWA5A, WDFY3, WDFY4, WDR64, WDR72,
WHRN, WLS, WNK2, XIRP2, XPO4, XPO6, XRCC5, XXYLT1, YBX2, YWHAG, YY2, ZC3H12C, ZCCHC14, ZDBF2, ZDHHC20, ZEB1, ZEB2, ZFHX4, ZFP28, ZFYVE19, ZMYM1, ZMYM4, ZNF117, ZNF121, ZNF143,
ZNF221, ZNF284, ZNF418, ZNF474, ZNF488, ZNF490, ZNF513, ZNF575, ZNF595, ZNF607, ZNF618, ZNF708, ZNF716, ZNF718, ZNF726, ZNF728, ZNF732, ZNF827, ZNF878, ZNF90, ZPBP, ZXDC
